Curated Gene Ontology annotations of one organism
Evidence codes: EXP inferred from experiment

extracellular region (cellular component, GO:0005576)
- P0DQJ6 (Mu/kappa-theraphotoxin-Ap1a): located in, EXP PMID:30149017

Organism: Avicularia purpurea
